GO term: ubiquitin ligase complex
Species: Candida dubliniensis CD36
Database: Gene Ontology annotations
Description: A protein complex that includes a ubiquitin-protein ligase and enables ubiquitin protein ligase activity. The complex also contains other proteins that may confer substrate specificity on the complex.
Identifier: GO:0000151
Parent terms: is a intracellular protein-containing complex; is a transferase complex
Child terms with annotated genes: nuclear ubiquitin ligase complex (8); cullin-RING ubiquitin ligase complex (10); HULC complex (2); Dsc E3 ubiquitin ligase complex (1)
Aspect: cellular component
Evidence codes: IEA electronic annotation

Genes annotated directly (3):
- CD36_70970 (uncharacterized protein): part of, IEA
- CD36_84950 (ubiquitin-ubiquitin ligase): part of, IEA
- CD36_35070 (uncharacterized protein): part of, IEA

Further genes annotated to more specific terms (13):
BRE1, UBC4, RAD6, CDC53, CD36_25510, HRT1, CD36_50820, SKP1, CD36_19830, RUB1, CD36_28630, CD36_62490, CTA6
